GO term: vitamin B6 biosynthetic process
Species: Aspergillus nidulans FGSC A4
Database: Gene Ontology annotations
Description: The chemical reactions and pathways resulting in the formation of any of the vitamin B6 compounds; pyridoxal, pyridoxamine and pyridoxine and the active form, pyridoxal phosphate.
Identifier: GO:0042819
Synonyms: vitamin B6 anabolism; vitamin B6 biosynthesis; vitamin B6 formation; vitamin B6 synthesis
Parent terms: is a water-soluble vitamin biosynthetic process; is a vitamin B6 metabolic process; is a pyridine-containing compound biosynthetic process
Child terms with annotated genes: pyridoxine biosynthetic process (4); pyridoxal 5'-phosphate biosynthetic process (4)
Aspect: biological process
Evidence codes: IEA electronic annotation

Genes annotated directly (2):
- ANIA_06141 (putative pyridoxal 5'-phosphate synthase pyroB): involved in, IEA
- pyroA (pyridoxine biosynthesis protein pyroA): involved in, IEA

Further genes annotated to more specific terms (3):
ANIA_00270, ANIA_02440, ANIA_10290
